axolemma
Homo sapiens, Gene Ontology annotations

The portion of the plasma membrane surrounding an axon; it is a specialized trilaminar random mosaic of protein molecules floating within a fluid matrix of highly mobile phospholipid molecules, 7-8 nm in thickness.

Identifier: GO:0030673
Synonyms: axonal membrane
Parent terms: is a neuron projection membrane; part of main axon
Aspect: cellular component
Evidence codes: IDA direct assay; IEA electronic annotation; ISS sequence or structural similarity

Genes annotated directly (7):
- MYO1D (myosin ID): located in, ISS
- THY1 (Thy-1 cell surface antigen): located in, ISS
- CNTNAP2 (contactin associated protein 2): located in, IDA PMID:19706678; IEA
- MAPT (microtubule associated protein tau): located in, IDA PMID:10747907
- ROBO2 (roundabout guidance receptor 2): located in, ISS
- SPTBN1 (spectrin beta, non-erythrocytic 1): located in, ISS; IEA
- EPB41L3 (erythrocyte membrane protein band 4.1 like 3): colocalizes with, ISS

Genes annotated directly: located in, IEA (8):
KCNC2, SLC1A2, ANK1, CHRNA7, GABBR1, ADORA2A, KCNC1, ADORA1
